microRNA set: guanyl nucleotide binding
Species: Mus musculus
Database: miEAA, miRPathDB GO Molecular function mature

microRNAs (1):
mmu-miR-3093-5p
